Organism: Macaca mulatta
Source: Gene Ontology annotations
Aspect: biological process
Evidence codes: IEA electronic annotation

Genes annotated directly (1):
- HEPH (hephaestin): involved in, IEA

GO term: intestinal iron absorption
A process in which iron is taken up from the contents of the intestine.
Identifier: GO:0160179
Parent terms: is a intestinal absorption
